HAND2 (heart and neural crest derivatives expressed 2)
Homo sapiens, ChEA3 tissue library, ovary

Content: genes co-expressed with the factor in samples of this tissue

Co-expressed genes (300):
RPL19P20, RP11-261C10.7, RP11-12M9.3, RPS4XP4, AC079781.8, RP11-96L14.8, RP11-497J7.2, DNM1P30, RP11-528A10.1, SPMIP9, RP1-20N18.4, RP11-349A22.2, IPPKP1, RP11-475I24.7, PES1P1, OR4K3, GS1-388B5.4, NEU2, OR8A2P, RABEPKP1, RBPMS2P1, PSMC1P6, MTCYBP11, OR11Q1P, MTCO1P54,
ABCD1P4, LMAN1L, OR5L1, ABC7-481722F1.1, RP11-640N20.6, KRT19P3, RP11-440I14.4, ANKRD54P1, RP4-614C10.5, RP11-74E24.2, CHRNA3, OR6N1, OPN1MW, AC017104.4, RP11-545A16.3, KCNK16, ASS1P4, EIF4BP8, RCC2P5, DUX4L34, PSAT1P4, RP11-529H20.3, RP11-298C3.2, FKBP4P7, IGSF21,
ARL2BPP3, CACNG2, PPP1R26P4, BNIP3P20, SLC25A1P3, LRIT2, RP11-1166P10.6, CTD-2550O8.7, MICOS10-NBL1, RP5-988G15.1, ERICH4, RP11-167N4.5, TUBBP6, NACA2, AC125238.3, HSDL1, ACP7, RP11-30M20.1, AC020983.5, H2BC16P, HOXC4, ARHGAP36, RP11-356O24.1, RP11-434I12.5, FAM186B,
AC004899.3, TPT1P12, PABPC1P13, RP11-402P6.9, TSGA10IP, RP11-345J4.3, PLN, MAPK8IP2, RPL26P19, GRIN1, IGKV1D-12, ADH5P3, RP11-292B8.2, TMEM74B, MRPL9P1, AMZ2P1, CEACAMP11, LARP1BP2, MAPK14, RP11-109P14.2, OR1F12P, FCER2, UBE2QL1, FAM222A, TSPY5P,
HOXC6, PCGF6, TPRN, BRINP1, CTRB2, PKD2, PPP6R1, UNGP3, AC068491.3, RP11-552J9.14, RP11-638L3.4, RPL7P22, HSFX2, RP11-820K3.2, FTLP10, AC000077.2, RP4-791K14.2, KLK2, IL40, RP11-76E16.2, FAM234A, AC090283.3, GS1-590J6.2, EIF4A2P5, RP11-347C12.3,
PROKR1, POLR2J4, RPGR, ST3GAL1P1, TRGV9, LPAR5, OR8B3, CH17-125A10.1, ZKSCAN7, NARS1P2, TMBIM7P, FAM24A, HSPB9, CD300LG, YBX1P4, NANOGP7, ZBTB4, NOTO, PRAMENP, CNPY4, TAAR8, PRR9, RAB5B, AUH, TRIM56,
RBM8B, NLK, DLGAP4, OR4A21P, CTB-60B18.23, AC136289.1, C5AR2, PRSS40A, ZGPAT, DNAAF6, RPL5P1, CDH26, RP11-402L1.12, RP11-542C16.2, RP11-86K22.1, RNF113B, ALG1L2, CTA-351J1.1, PPARGC1B, RP11-164C12.1, SHH, AC064836.3, LTO1, RAB15, RP11-10D7.5,
DDX3P3, BRD7P6, RP3-382I10.3, ST8SIA3, ARID5A, AC006538.4, RP11-128B16.5, AC002985.3, OR9G9, RP11-214N16.2, RP11-56P9.8, CDCP2, RP11-390K5.1, RP3-359N14.1, RP11-434D2.9, SLC25A44, FOXA1, PPFIBP2, RP11-644F5.15, DAGLA, EPHA6, RAD54L2, IGKV2OR22-4, INKA2, CERKL,
PRUNE1P1, GARIN5A, CH17-60O17.7, REG4, CAPN15, RP11-475I24.9, RP11-56P9.10, TNR, HEYL, LYPLA2P2, IQCE, AGAP13P, RP11-81A22.5, CCL15, OR4F16, OR4F29, FMN1, ETV7, CRX, ALOXE3, RLN1, A4GALT, RPL34P26, TRIM26, RP11-54D18.2,
HRH2, ZNF677, TIGD3, AC213203.1, KRT18P16, R3HCC1, ABC7-42418200C9.1, BLACE, CCNB3P1, COMMD5, RP11-73M18.11, MEF2A, HEXIM1, HNRNPA1P62, C22orf15, AP1B1, MTND3P2, SYBU, FRMD3, TMIE, METRNL, MGC2752, CHD3, FEZ1, FOXD4L6,
RP11-561C5.4, LHX5, NMUR1, ARMC3, IGSF1, RNFT2, CEACAM19, TRIM61, ZSWIM7, RP11-798K23.3, AL353662.1, SOST, RWDD4P1, EOMES, BCAT2, WDR31, AC068044.1, HSPA8P5, EBPL, CTD-2542C24.2, CTD-2272G21.2, C1orf54, MAP3K11, SALL4P2, PPIAP13,
TMEM191B, ZNF485, UPK2, CALCOCO2, SUPT16HP1, TRADD, CENPB, PLA2G7, FAM74A4, IQSEC3, HMGB3P15, GPRASP1, SMIM31, FAM163A, APLN, SNTG1, PGGT1BP1, E2F1, SETDB1, ABCG4, ELAVL3, STYXL2, RPS4XP6, CA8, PHLDB3
